Gene list: LXR 22158963 ChIP-Seq LIVER Mouse
Species: Mus musculus
Database: Enrichr library ChEA 2022
Study: PMID:22158963
Set type: target genes near binding peaks of a transcription factor in ChIP experiments
Resource: https://maayanlab.cloud/chea3/

Genes (1578):
Ssbp3, Psen2, Dpy19l1, Lyl1, Ddit3, Sik3, Dexi, Lrp5, Slc3a1, Cpm, Edn1, Mon2, Minpp1, Rorc, Hsd17b2, Cdk8, Ssr1, Slc25a30, Filip1l, Flnb, Cradd, Agxt, Pik3r1, Fhl2, Prkag2,
Tead1, Wbp4, Osbpl11, Usp36, Neurod2, Dkk3, Ndel1, Dpys, Rbm47, Gne, Arhgap5, Slc25a37, Cdkl1, Gstm3, Ehhadh, Lbp, Mgst1, Hdlbp, Ablim1, Ccdc141, Akr1d1, Myh9, Tbc1d16, Nipsnap3b, Dusp10, Cds2,
Ern1, Hyi, Ngf, Fam76a, Prima1, Gramd1c, Chac1, Xbp1, Dact1, Mkln1, Rgl1, Btg1, Sesn2, Sys1, Socs2, Klf12, Mical2, Hsd17b13, Fhad1, Vstm2l, Fga, Elmod3, Sp1, Abcg8, Gys2,
Hopx, Flcn, Asap1, Slc9a8, Eepd1, Rassf6, Mtss1, Pck1, Txnrd2, Tm2d3, Irf2bp2, Dcun1d4, Slc13a3, Rnaseh2b, Vgll4, Dusp16, Gfod2, Caly, Slc25a31, Fabp5, Tex14, Kif13b, Dcaf12, Sack1f, C3,
Drd4, Afp, Derl2, Abcd3, Rufy2, Slc6a6, Khdrbs3, Adamtsl4, Kifc3, Zfp36l2, Vtn, Cyp26b1, Gna13, Slc38a4, Gata4, Sorbs3, FUT10, Actn1, Ciapin1, Ctrb1, Ston2, Commd7, Anxa5, Snx33, Cnn3,
Chka, Ttc23, Gpd2, Inhba, Tfip11, Sqstm1, Ccdc25, Uroc1, Dennd1b, Ireb2, Zdhhc14, Elk4, Slc15a4, Dapk2, B3galnt1, Ipo5, Asah2, Serpina10, Plk3, Sar1b, Tmem154, Hs6st1, Acly, Igf1, Parp16,
Khk, Xrcc3, Mcph1, Neu3, Il15ra, Ddhd1, Dnaja2, Lipc, Slc37a1, Foxa2, Papss2, Nrsn2, Pemt, Abra, Sp4, Grhpr, Clec11a, Efna1, Tnfsf10, Cars2, Lifr, Acot1, Zmiz1, Cd300lg, Rreb1,
Adh7, Pdcl3, Wdtc1, Pink1, Tmem135, Kdm4a, Scn2b, Sort1, Arhgef7, Wac, Traf5, Cirbp, Gadd45g, Enpp2, Fggy, Ppcs, Pid1, Tmem50a, Acox1, Hipk2, Cdk17, Sardh, Fam50b, C1rl, Igfbp2,
Crip2, Plec, Jazf1, Iqgap2, Slc22a7, Rnf103, Abca5, Cdadc1, Gfi1b, Angel1, Cpb2, Fam107b, Pik3ap1, Clip2, Chchd1, Hsd17b11, Mybbp1a, Brap, Mc2r, Ank2, Chrna2, Sftpb, Ypel2, Hsd17b6, Mttp,
Tmem106b, Dhrs9, Tmem53, Plxnd1, Pdgfrl, Rab20, Btd, Slc44a1, Abat, Abcc2, Lamb3, Raf1, Slc27a2, Bcas1, Dap, Nedd1, Odc1, Arhgap26, Gda, Tex264, Atp1b1, Ptgds, Tmem17, Ppargc1b, Nags,
Adamts7, Fasn, Rhob, Gcm1, N4bp2l1, Birc2, Nln, Sec14l1, Ppp2r5d, Fabp1, Cldn1, Slc1a2, Bbox1, Creb3l3, Cela2a, Iah1, Cpox, Ier2, Elovl5, Whamm, Fgl1, Wfikkn1, Gtf3c6, Mn1, Klf13,
Galnt2, Capg, Serpina6, Egfl7, Ambp, Jun, Tlk1, Lpcat3, Nr6a1, Fez2, Dnase2b, Foxn3, Elovl6, Glt1d1, Hectd1, Asb2, Ptprf, Dpyd, Gfra4, Kank2, Rgs8, Cyp39a1, Serpinf2, Litaf, A1cf,
Usp18, Gfra1, Igfbp4, Insc, Cfh, Cmtm4, Snai1, Snrpe, Gorasp1, Slc29a1, Kdm3b, Morc3, Azin1, Stab2, Sc5d, Adam11, Cdc42ep1, Zfand5, Pkdcc, Rnase10, Mogat1, Mpeg1, Gng12, Abcb10, Ccdc148,
Ttc7b, Tectb, Osbpl1a, Cry1, Fgb, Nedd4l, Daam1, Rhou, Cryzl1, Nans, Antxr1, Efhd2, Aldh5a1, Plekha6, Apof, Coq6, Prdx6, Steap3, Tubgcp3, Pank3, Tnfsf11, Gpr161, Fxyd3, Mpp4, Snrk,
Ugp2, Cisd1, Pros1, Ndufb9, Smad7, Rnf6, Serpina12, Rbms1, Glyctk, Tns1, Cdc26, Ppp1r3b, Tsen2, Xylb, Rpl37a, Pah, Anks4b, Fabp12, Klf9, Nnmt, Cbln3, Aplnr, Slc17a2, Psma1, Zyg11a,
Foxq1, Hdac5, Sorbs1, Dhtkd1, Afm, Hpx, Rd3, Txnl4a, Il17b, Alkbh7, Puf60, Cd302, Gpam, Myrip, Fabp2, Immp2l, Nkx6-2, Cpsf4l, Fto, Fgd2, Sptlc2, Ttll8, Kdm2b, B4galt5, Atrn,
Clec2d, Cyp2u1, Serping1, Bhmt, Ppfibp1, Bmp1, Ptprs, Pepf, Tchhl1, Aldh3a2, Nr2c1, Leap2, Plekhg3, A1bg, Naif1, Ivns1abp, Gna12, Tnfaip8l2, Degs1, Incenp, Slco2a1, Rarres1, Nudt4, Tex12, Rap1b,
Psmg4, Dlc1, Cdcp1, Amdhd1, Mybphl, Mllt10, Fry, Egfr, Park7, Asap3, Stat3, Rhobtb1, Sh3yl1, Pcsk6, Onecut2, Sdr42e1, Vegfa, Ndufs6, Olfml2b, Fdx1, Gdf15, Sumf1, Lpin1, Itih3, Fign,
Pax4, Rell1, Ifnk, Cbr4, Dbp, Cpn1, Mical3, Bod1, Anapc1, G0s2, Gnmt, Angpt4, Gzf1, Gmfb, Mlxipl, Myl6b, Inhbe, Lyst, Ndst1, Herc1, Gast, Slc38a11, Nek2, Ndrg1, Prox1,
Il1r1, Parp4, Atp2b1, Pparg, Bhlhe40, Rtkn2, Hjurp, Galm, Ltbr, Epas1, Hlf, Grb14, Rab4a, Lrp1, Atp2a2, Mtmr12, Met, Nenf, Crat, Sh3gl1, Rcbtb2, Derl3, Myom1, F3, Clmn, Scp2,
Pctp, Podn, Gp9, Pmp2, Apoa5, Aldh8a1, Pkp4, Abcg5, Nr1d2, Ndrg2, Rbm44, Cdh2, Gckr, Npc1, Insig2, Slc10a1, Synpo, Cdc123, Tor1a, Nos1ap, Cpn2, Nat9, Cps1, Smad9, Slc2a2,
Sfi1, Sh3pxd2a, Klf15, Pbx1, Fkbp5, Flad1, Tgm2, Id2, Wdr5, Dync2li1, Prkag3, Aldob, Stk11, Apoa1, Slc30a1, Trappc10, Tmco4, Lrig1, Fam20c, Mfhas1, Snx13, Rpusd4, Cpsf6, Stard13, Dsc1,
Leo1, Lekr1, Ralgapa2, Psma6, Amacr, Edn3, Dntt, Sdc4, Acacb, Bcl2l1, Bcar3, Msh5, Efhb, Ido2, Gpr146, Tpst2, Ncoa2, Dynlrb2, Gclm, Klhdc7a, Ppard, Cmbl, Jmy, Rxra, Arid4a,
Abtb1, Hook1, Esr1, Ankrd33b, Cables1, Arhgap18, Sec16b, Fkbp8, Pfkfb3, Acer3, Slc25a39, Hnrnpd, Dynll2, Per2, Errfi1, Osbpl2, Mmd, Atp4a, Srebf1, Ttc23l, Avpr1a, Tnfrsf1b, Acmsd, Tmem120a, Wdr4,
Cd81, Hes6, Cr2, Snrpg, Lmbrd1, Irak2, Iqch, Aldh4a1, Eid3, Sucla2, Lpin2, Creld2, Cda, Hp, Tlr2, Egln3, Spocd1, Apob, Chd3, Tiprl, Gstt2, Dusp6, Ankrd28, Aass, Pigl,
Csrp3, Tnfrsf1a, Decr2, Clptm1, Ankdd1b, Tbc1d14, Map4k3, Tmc5, Tagln, Kif1b, Fbxl14, Dbi, Mpz, Cpvl, Tgfbr2, Apoc4, Sbno2, Tctn2, Usf2, Lgals9, Bphl, Lin7a, Tapt1, Sgk2, Cyb5r3,
Lancl1, St6gal1, Tysnd1, Dhrs3, Barx2, Uqcr10, Baiap2l1, Cebpa, Lgsn, Ahcy, Wdfy2, Lyrm1, Bcl2l11, Eefsec, Caprin1, Poc1a, Sh3rf2, Krt18, Fbxo33, Cnst, Bmf, Nr0b2, Dhx40, Ppp2r1b, Capn2,
Pdilt, Tigd4, Numa1, Wipf3, Rarres2, Utp6, Actr6, Fmo1, Slc13a5, Klb, Tbl1xr1, Wnt5a, Nup54, Dhcr24, Blvrb, Sec16a, Galnt10, Col27a1, Rprd1b, Atox1, Tada2a, Sash1, Bri3, Masp1, Cidec,
Sco2, Ube2g2, Myo18a, Nkx2-6, Nol11, Nampt, Fndc3b, Nr2e3, Gnpnat1, Rab43, Egr3, Adra1b, Cdk5rap2, Idh3a, F12, Ccdc12, Bcl3, Htatip2, Fetub, Slc25a15, Morn1, Sdr9c7, Nipa2, Col15a1, Sgsm2,
Rplp1, Npas2, Tet2, Rnf7, Cd82, Mon1b, Cpne3, Ttc39c, Myo10, Elp2, Homer2, Insig1, Ddi2, Gstt1, Abhd2, Slc2a6, Pnpo, Slc37a3, Slc5a1, Arhgap24, Ddah1, Rnf125, Pla2g4b, Gpt2, Ccdc38,
Tmtc2, Repin1, Tecr, Spred1, Lrpprc, Etv3, Txnip, Erf, Klhl25, Zhx2, Spry4, Tmem37, Nt5c2, Pcp4l1, Smg7, Ldlrad3, Pde9a, Atp2b2, P2ry1, Slc35d1, Gadd45b, Cln8, Cat, Jak1, Mreg,
Grtp1, Edem1, Sp3, Fgr, Sdsl, Leprot, Vta1, Lnx2, Klkb1, Eef1a1, CES3, Gapdh, Dcaf11, Aebp2, Slc7a14, Tmt1b, Shroom1, Foxo1, Hes1, Klf3, Pdp2, Pon1, Shc1, Nr1d1, Itsn1,
Azgp1, Rps6kc1, Suclg1, Gtf2ird1, Usp12, Alas1, Lmod3, Hmgcr, Arid5b, Tsku, Slc25a10, Rfk, Dck, Il1r2, Tmem64, Lpl, Tgfbr3, Adcy10, Polr2i, Mctp2, Cimip2b, Rbpms, Spatc1, Pag1, Cux2,
Atp8b1, Pdcd1lg2, Ddx52, Ctcfl, Arap1, Znhit6, Chid1, Mmp19, Gpd1, Tk1, Ube2e1, Inf2, Ugcg, Nfil3, Sord, Xdh, Adcy9, Fosl2, Arg1, Igfbp1, Krt20, Fam20a, Gsta3, Tmem186, Ip6k2, Prkab1,
Tox, Proz, Stard10, Slc22a16, Dhx8, Bche, Tmpo, Sema5b, Spata2l, Cabyr, Plekhf1, Morn5, Pcdh1, Gstk1, Ostc, Dusp1, Dlg1, Ppm1a, Itm2b, Tmem150a, Ugt1a1, Rnf135, Paqr9, Slc23a2, Cbfa2t3,
Ergic1, Mdh1, Cdk3, Neil2, Gucy2d, Elovl2, Ensa, Irf5, Ece1, Cacna1a, Ppara, Chd1l, Dpf3, Ninj1, Chdh, Lipg, Aff1, Ppp1r15b, Hhex, Limd1, Robo1, Cd28, Mocs2, Trpm6, Dync1i2,
Utrn, Fmo3, Tnfrsf21, B4galt1, Rpl23a, Ldlr, Ing3, Nrp2, Lax1, Sult4a1, Enpp7, Psap, Akap1, Cdo1, Ints7, Pex26, Thrb, Adipor2, Apoa2, Atxn2, Fbp1, Hgd, Kcnk16, Sall1, Mfsd6,
Ap2a2, P4hb, Rassf3, Man2a1, Lsm10, Areg, Strbp, Rnase13, Nek6, Nxph4, Sdc1, Abhd6, Ptp4a2, Greb1l, Ang, Nfe2l3, Hnrnpa3, Hdac4, Tcp11l1, Larp1, Acss3, Cobll1, Tubg1, Serpinc1, Mlf1,
Dpep2, Rpl11, C2cd2, Umps, C1qtnf3, Celf1, Tbc1d9b, Lmo4, Chd9, Pla2g6, Mrpl14, Gfod1, Stxbp5l, Srgap3, Fnip2, Zc3h18, Kpna1, Scarb2, Ndufa6, Aldh2, Slc16a1, Bak1, Abcc6, Map2k6, Aspg,
Cd36, Scarb1, Lepr, Slc10a2, Bdh1, Adamts15, Igf2r, Nedd9, Slc16a7, Slc13a4, Ggct, Pum1, Cyth1, Acsl5, Grb10, Slco2b1, Cldn3, Lrrc18, Ier5, Tigd3, Ormdl3, Unc5b, Thnsl2, Got2, Ccdc158, Eppk1,
Mtmr7, Nfkbia, Gcnt3, Cxadr, Aldh1a1, Upb1, Ccdc34, Pisd, Slc47a1, Cnksr3, Skp2, Mgrn1, Csrp2, Dusp23, C8b, Ppp2r5e, Dpep1, Slc17a8, Nfe2l2, Ubr2, Tle3, Trim14, Col18a1, Gch1, Lgi2,
Aldh1l1, Arid2, Slc35d2, Phlda1, Sepsecs, Nudt7, Dact2, Zfyve1, Ado, Sik1, Adarb1, Nadk, Ccdc33, Cp, Psmb7, Pafah2, Rsph1, Pex13, Slc45a3, Zfp36l1, Fam43a, Matn4, Pcyt1a, B4galnt4, Gpr39,
Prkaa2, Abcb11, Tmbim6, Rfc1, Foxa3, Ostm1, Cyp26a1, Fahd1, Lpgat1, Rpl14, Helt, Ralgps2, Rwdd3, Etnk2, Sult1e1, Dnajc5b, Grb7, Fads2, Ppl, Aco1, Csad, Chd2, Pex14, Mcl1, Slc25a45,
Mylip, Lrrfip1, Ttc39b, Ptp4a1, Zcchc2, Nherf1, Pim1, Gadd45a, Tbc1d8, Fbxo21, Sec14l2, Hinfp, Ugt2a3, Nuak2, Alg9, Nr5a2, Adamtsl1, Adad2, Ldha, Pla2g12a, Kif14, Dgat2, F2rl2, Ano6, Dhrs4,
Dnase1l3, Tmem184b, Uvrag, Stim2, Acvrl1, Fermt2, Myo18b, Tuba1c, Ppp1r15a, Vps37b, Arrdc4, Bach1, Cck, Lpp, Gas6, Tmem54, Ubc, Ddc, Wbp2, Nfyb, Dcps, Usp6nl, Mef2d, Fbxw4, Shmt1,
Mfsd1, Fut8, Alpl, Fads1, Tnfsf4, Slc25a13, Fpgs, Chic2, Ski, Wnk2, Cdc42ep4, Tmprss4, Arhgef10l, Baiap2, Usp40, Cxcl12, Ell, Nr1h4, Upp2, Tnfsfm13, Aqp9, Mrpl19, Adcy2, Morf4l1, Rptor,
Hp1bp3, Arhgef3, Hmgb1, Tbc1d7, Fance, Fnta, Slc2a4, Suds3, Abtb2, Baat, Hoxc4, Pde4dip, Myl7, Mcm10, Slc41a2, Prelp, Nfia, Hhipl1, Abcb4, Neb, Pitpnb, Cxcl11, Sulf2, Ttpa, Mmd2,
Cnot12, Fzd5, Fdxr, Birc5, Mipep, Acadm, Mrpl15, Tmie, Abcc4, Osgin1, Herpud1, Mycn, Uqcrq, Habp4, Alb, Hs3st3b1, Srd5a1, Foxo3, Agfg2, Bcr, Cela1, Aspa, Eif4enif1, Ass1, Ccnd1,
Gtf2a1, Bco2, Amotl2, Dedd, Foxk1, Erbb3, Fn1, Qsox1, Senp5, Plxnb1, Itpr1, Pzp2, Clpx, Dlat, Fam131c, St3gal4, Ptges, Lhpp, Atxn1, Sgk1, Orai1, Nrap, Rnf145, Haao, Pnrc1,
Slc4a4, Fabp4, G3bp2, Cpeb4, Gse1, Lsm4, Pde8a, Cyp7a1, Ttc17, Atp1a4, Asb4, Mat1a, Rapgef2, Cenpl, Pipox, Rad54l2, Slc16a10, Ces1g, Cd47, Vps13d, Hibadh, Hnf1b, Ttr, Lrp6, Atp13a3,
Lclat1, Sgms1, Macrod1, Npr2, Yif1b, Slc6a12, Slc22a5, Plcb1, Ildr2, Rufy3, Stau1, C8a, Rnf144b, Pxn, Gtf2e2, Cth, Pdhb, Irf2, Ripk4, Mtmr11, S1pr1, Npas1, Pomc, Prodh, Kctd21,
Ankrd55, Dcun1d1, Crcp, Ptges2, Fzd1, Cdk9, Txn2, Oaf, Trafd1, Dclre1a, Fam151a, Lrrc8d, Plg, Hpd, Otud4, Acsl1, Grem2, Hexb, Slc22a6, Supt4a, Ndufb8, Cerkl, Fbxo15, Ets2, Fah,
Slc45a1, Lrig2, Slc2a9, Fbxo8, Pnpla3, Cdk1, Ackr5, Gls2, Tnfrsf19, Prom1, Fam120b, Cpt1a, Abcc12, Nab1, Sumo3, Spen, Ccdc112, Ldhal6b, Capza2, Slc16a12, Atf6, Cyp2r1, Fbxo31, Meox1, Tmem140,
Xcl1, Nedd4, Cib4, Mansc1, Kcnk3, Ptgfr, Prlr, Rcl1, Reg4, Acsm1, Dnmbp, Abcc3, Pim3, Lmbr1l, Nmral1, Txndc5, Fxyd1, Gtf2h2, Ablim3, Wfikkn2, St3gal5, Cxcl1, Agpat2, Slc12a3, P2rx7,
Larp4b, Pacsin2, Dapk1, Cyp17a1, Paqr7, Creb5, Sirt3, Adamts17, Tat, Bbs10, Pmm2, Snx22, Trak2, Klf6, Clasp2, Kctd20, Farp1, Rasgef1b, Nol9, Zmynd8, Sel1l3, Mgll, Cnp, Acsm5, Atp6v1c1,
Cd180, Smad6, Serpina5, Sp2, Wdr26, Wdr91, Samm50, Churc1, Ndufs8, Grn, Acot11, Pdk4, Plcl2, Ppm1k, Fam47e, Pard6b, Sft2d1, Rnd2, Fbln5, Tor3a, Mpdz, Ch25h, Crot, Phf2, Tnfrsf8,
Oit3, Pak1ip1, Mia2, Gpt, Ttpal, Cpt2, Ugt1a5, Fbxo3, Naglu, Trim25, Ppm1l, Gpsm2, Dnajc13, Arl8b, Tbx3, Cdk19, Wwc1, Rilp, S100a10, Adk, Onecut1, Abca1, Idh1, Sctr, Grsf1,
Ets1, Rapgef1, Ethe1, Cyp27a1, Erlin1, Parp9, Artn, Abcg1, Gga1, Sephs2, Slco4a1, Slc22a1, Cinp, Ppp1r3g, Tmem222, Dysf, Slc22a15, Rab44, Slc2a5, Zfp69, Slc6a13, Nr3c1, Gas7, Idh2, Gpr108,
Slc34a2, Slc38a2, Cd4, Slc38a7, Acot4, Taf8, Nrbf2, Dnajb8, Slc22a23, Ncor2, Fgg, Me1, Vps37a, Tlr5, Rps11, Nr1i2, Cyb5b, Smyd1, Tmprss6, Rrbp1, Gpatch3, Igsf11, Fech, Hnrnpu, Acox2,
Rsad2, Gpx1, Nav2, Tob2, Tpt1, Nlrp6, Mrps10, Msl1, Spp2, Slc39a14, Slc7a2, Mapk13, Gphb5, Ndufa7, Ppp2r5a, Smg6, Pxmp4, Wdr89, Lrrn4, Kctd7, Coq10b, Trim24, Upf1, E2f2, Emg1,
Ccs, Ephx2, Cnot8, Efcab10, Fgfr2, Eif4g3, Rps6, Mgmt, Galntl5, Hdc, Kbtbd11, Smo, Sh3bp5, Apbb1ip, Qprt, Arid1b, Tle1, Suclg2, Ak2, Ptpn1, Rfx4, Mocs1, Nrg4, Thra, Tob1,
Ung, Myom3, Bcl6, Zswim6, Pptc7, Spata13, Gclc, St8sia1, Irs2, Ephx1, Nap1l5, Gldc, Tnks2, Bst2, Rassf8, Ei24, Cops7b, Qtrt1, Bik, Gcnt2, Prtg, Reep3, Lrrc3, Cdrt4, Tecpr1,
Ahsg, Mfn2, Mfsd2a, Pcyox1, Crym, Atl2, Pitpnm2, Ppp6c, Pdgfa, Ptgr2, Smap2, Gas2l3, Apba2, Mesp2, Abcd2, Slc7a10, Ammecr1l, Sftpa1, Pdia5, Ppm1b, Epha2, Maf, Eml4, Por
